GO term: postsynaptic membrane organization
Species: Macaca mulatta
Database: Gene Ontology annotations
Description: A process which results in the assembly, arrangement of constituent parts, or disassembly of a postsynaptic membrane, the specialized area of membrane facing the presynaptic membrane on the tip of the nerve ending and separated from it by a minute cleft (the synaptic cleft).
Identifier: GO:0001941
Synonyms: post-synaptic membrane organization; postsynaptic membrane organisation
Parent terms: is a membrane organization; part of postsynapse organization
Child terms with annotated genes: skeletal muscle acetylcholine-gated channel clustering (3); glycine receptor clustering (1); postsynaptic membrane assembly (5); gamma-aminobutyric acid receptor clustering (3); AMPA glutamate receptor clustering (3); NMDA glutamate receptor clustering (3); guanylate kinase-associated protein clustering (1); postsynaptic density protein 95 clustering (4)
Aspect: biological process
Evidence codes: IEA electronic annotation

Genes annotated directly (1):
- CHRNB1 (cholinergic receptor nicotinic beta 1 subunit): involved in, IEA

Further genes annotated to more specific terms (14):
- CDH2 (cadherin 2)
- DLG4 (discs large MAGUK scaffold protein 4)
- GPHN (gephyrin)
- LHFPL4 (LHFPL tetraspan subfamily member 4)
- LRP4 (LDL receptor related protein 4)
- LRRC4 (leucine rich repeat containing 4)
- MUSK (muscle associated receptor tyrosine kinase)
- NLGN1 (neuroligin 1)
- NLGN2 (neuroligin 2)
- NLGN3 (neuroligin 3)
- RAPSN (receptor associated protein of the synapse)
- RELN (reelin)
- SHANK3 (SH3 and multiple ankyrin repeat domains 3)
- SHISA7 (shisa family member 7)
